# FOXN4 (forkhead box N4)

Organism: Homo sapiens
Source: ChEA3 tissue library, fibroblast
Content: genes co-expressed with the factor in samples of this tissue

Co-expressed genes (300):
HS6ST2, RPS2, KRT8P32, E2F6P4, NUP210, AMOT, IRS4, RP6-24A23.6, SYNGR4, CDX2, POU4F1, PDX1, AJ239321.3, CABYRP1, CH17-212P11.8, EEF1A1P40, RHOXF1P3, RP11-737G21.1, DUSP9, RP11-173D3.3, BARHL2, PARP1, CTC-490E21.12, CLEC4F, RPS27P1,
CKMT1B, NUP62CL, GSTM3P1, PRDM13, SPINK2, HEY1, RP11-844P9.4, LBX1, GPR27, CCR3, KRT8P43, GAPDHP49, UBL5P4, EN2, HOXD13, NKX2-4, SPDYC, CD207, RPL4, CA2, HOXB9, RADX, DADB-110M10.7, XXBAC-BPG32J3.19, NKX2-5,
TOMM20, CDC25A, HAPLN2, RPS4X, BCOR, ZNF768, GPC3, TUBBP5, SHISA8, RHOXF1P1, CKMT1A, HMX1, FLT4, DUSP15, SMIM45, CCT8L1P, FOXRED2, GBX1, GOT2P1, CDC7, MTARC1, ZNF711, CYP4F32P, HOOK1, FOXC1,
ELOA3BP, RAC3, RP11-402P6.12, CPVL, KLHL14, RP11-364B14.3, LRATD2, COL2A1, EEF1G, EDDM3CP, RPL7A, HNRNPA1, CBY2, RP5-862P8.2, CTD-2146O16.1, ZBED10P, OLIG1, DSG2, RNF138, RP11-1379J22.7, RHPN1, RP11-392E22.5, EPB41, RHOXF1, CSPG5,
RPL39, DIPK1B, ESX1, CTD-2139B15.1, SLAIN1, XK, CBX2, JPH1, MAPK15, IGLVIVOR22-1, RBM11, DHFR, RPRD1A, BMP7, ZNF703, CDT1, COCH, EMX1, CKB, OR4F28P, KCNQ1, MYO3A, CHST13, ZIC2, MARCKSL1,
ANP32A, CA8, RP5-1128N12.2, DSC2, EXO1, CRYGD, PROK2, SPTBN2, NHLH2, MYBL2, NUP205, SERBP1, NRARP, SNX10, AFDN, RPSA, CSNK1E, ISYNA1, PAN2, CAMSAP3, NUP133, VAMP8, NALF2, SMARCD1, PYGL,
MATCAP2, RPL36A, SMC1A, ZBBX, ANKRD34B, ECEL1, KHDRBS1, HDAC1, RIMS4, LMTK1, F13B, TCOF1, BEX2, OTX1, COQ8A, CRYGFP, TICRR, DPYSL5, HIC2, PRSS30P, STK26, TRAP1, DENND11, TPD52, MAGEB18,
CELSR3, COBL, RPS8, ALDH5A1, LBR, PRSS50, JAG2, FOXA1, B4GALNT3, CPS1, H2BW1, RPL29, NUP160, RP11-546B8.6, RACK1, RP11-554D14.2, TAS2R2, KLHL23, PYCR2, TMEM139, FANCI, TSC22D3, TRIM10, PIK3C2B, TIMELESS,
MDC1, FTLP12, SLC27A2, DDX11, LPL, CDHR5, AK2, WNK2, RCC2, CDK18, CDCP2, TRAV19, RPL24, EZHIP, AKAP1, GOLGA2P7, HMGN1, MAPK4, VARS2, FGFR3, CELSR1, AD000091.3, RPS6, ARRB2, RPS6KA1,
LRRC61, ZNF204P, EMD, MERTK, C11orf86, CDCA7, TP73, PHGDH, MAP7, RTN4RL2, PELP1, SCML2, HPCAL4, SLC29A2, RRP1B, TAF4B, ALPP, ILF3, MNX1, MAGEA1, LINC03040, VANGL2, RP11-156J23.1, ZNF24, CT45A1,
SLC44A5, FANCD2, MAZ, SUCLA2P2, FAM199X, LRFN1, RPL41P2, LHX6, HOXC13, CHERP, PRRT4, RPL6, NOLC1, GLB1L2, PBX2, PNMA8A, SSRP1, FGFR2, TMEM74B, RP11-83M16.4, RPS7, RBBP7, CENPV, UNG, NASP,
RPL3, CRKL, RPS3, MSX2P1, CDS1, PRSS21, RIMBP3, PATZ1, HELT, HNRNPA3, ZCCHC3, AGTPBP1, LSR, ESPL1, CCDC117, FANCA, ABCC8, SLC7A5, MCCD1, RP11-341D18.5, KRTAP19-1, PDE2A, PFAS, RPL8, NIPSNAP1
